# Retinitis Pigmentosa, Late-Onset Dominant

Organism: Homo sapiens
Source: Rat Genome Database disease ontology annotations
Evidence codes: IAGP association of genotype and phenotype

Genes annotated directly (1):
- PRPH2 (peripherin 2): IAGP PMID:8244346

Identifier: DOID:9003803
Parent terms: is a retinitis pigmentosa
